regulation of embryonic development (GO:0045995)
Caenorhabditis elegans, WormEnrichr library GO Biological Process 2018

Set type: genes annotated to a Gene Ontology biological process

Genes (36):
apr-1, atx-2, ced-9, cks-1, csp-3, dbt-1, epg-8, gpc-1, klp-7, laf-1, mus-81, nmy-1, nmy-2, npp-13, npp-3, oma-1, oma-2, pab-1, pac-1, pdi-3, puf-5, sem-2, slx-1, src-1, szy-20,
taf-10, taf-4, taf-9, tbg-1, tsp-12, tsp-14, uggt-2, vbh-1, wrm-1, xpf-1, zyg-1
